Relations of Homo sapiens KLHL7 in MSigDB transcription factor motif sets, through Pathway Commons

KLHL7 has its expression controlled by CEBPB; E4F1; ESRRA; HLF; HNF1A; JUN; LEF1; NR3C1; SP1.